Relations of Homo sapiens RBM46 in MSigDB transcription factor motif sets, through Pathway Commons

RBM46 has its expression controlled by HNF1A.